Relations of Homo sapiens NFATC4 in MSigDB transcription factor motif sets, through Pathway Commons

NFATC4 has its expression controlled by CEBPA; CEBPB; FOXA1; FOXA2; FOXM1; GTF2A1; GTF2A2; HMGA1; HNF1A; HOXA9; HSF1; HSF2; JUN; LEF1; MAX; MAZ; MECOM; MEIS1; MYC; MYOD1; OR5I1; PAX4; PCBP1; POU3F2; PRRX2.
NFATC4 has its expression controlled by RFX1; RREB1; SMAD4; SP3; SREBF1; SRF; STAT5A; STAT5B; STAT6; TCF3; TCF4; TFCP2; ZBTB14; ZEB1; ZIC3.